Organism: Homo sapiens
Source: ChEA3 tissue library, lymphatic
Content: genes co-expressed with the factor in samples of this tissue

Co-expressed genes (300):
GABARAPL2, SMIM19, ATP5PO, SKP1, POLR2K, UBL5, ARLN, COXFA4, DYNLL1, SF3B6, ACTR10, CHMP5, RBIS, SH3BGRL, ATP6V1G1, SYPL1, VPS29, ATRAID, ITGB1BP1, ATP5PF, CALM2, NEDD8, PFDN4, TMEM126B, ATP5F1E,
ATP5MC2, SDHD, ATP5F1C, NDUFC1, TMBIM4, PSMG2, BRK1, MRPL11, TMEM230, SVBP, THOC7, ZCRB1, SUMO2, NDUFB3, MFF, AK6, DMAC1, SNAPIN, IFT52, NDUFA5, EID1, ATP5MG, NDUFS4, C1D, SELENOF,
HPF1, SRP14, TMEM14B, RBX1, COMMD3, MRPL33, SNRPG, COX6C, TMEM14C, TOMM7, COX14, SCP2, NDUFB8, TBCA, PPCS, NDUFB2, NDUFB6, SMIM30, ANAPC16, NAA38, PFDN1, TRMT112, NDUFB5, ATP5MJ, TCEAL8,
HIKESHI, PSMC6, FBXO4, BTF3, RWDD1, NFYB, ANAPC10, CNBP, SDHAF3, VMA22, OST4, COPS9, PYURF, CNIH1, ATP5ME, RTRAF, MICOS13, NDUFA6, CGRRF1, H3-3B, FKBP3, KRCC1, EIF1B, TOMM6, DNAJC8,
RPS29, NDUFS3, RSL24D1, RPS27A, SELENOH, SUPT4H1, COMMD6, RNF146, ATP5PB, MRPL43, MOB4, POMP, NDUFB4, UQCR11, AC018738.2, RPL36AL, ESD, NDUFC2, UQCRB, INSIG2, LAMTOR3, GTF2A2, SMIM11B, UBE2V2, NDUFA13,
OSTC, CZIB, MRPL21, LSM2, MICOS10, PCNP, RANGRF, HSBP1, WDR83OS, ACP1, NDUFS5, SNRPD3, RHEB, NACA3P, TIMM8B, DAD1, NDUFA1, POLR2G, SUCLG1, RPS23, IER3IP1, MCEE, CUTA, IFT25, SAP18,
SERTAD3, COX5B, POLR2I, SUB1, NDUFA11, FAU, DNAJC19, NDUFA2, PDHB, ANAPC13, COX6A1, CRIP1, ALG5, ATP6V0E1, ERH, POLE4, BDH2, TBCB, HINT1, ZCCHC10, TSPAN2, RP11-407P2.1, LMBRD1, MRPL40, RWDD3,
FRG1, LGALS3, GNG10, PSMA4, IFI27L2, MSTN, MRPL57, RPL41, POLR3GL, RPS24, DCTN3, LYRM1, KBTBD3, SNRPB2, PSMB1, SF3B5, NDUFB7, RPL35A, FUNDC2, EEF1AKMT1, EIF3K, SRP9, AMZ2P1, COPZ1, ARL6IP5,
CHMP2A, BORCS7, ADH5, RNF181, CHCHD2, PEX2, SEC11A, UXT, RP11-621K7.1, EIF3F, NPTN, MRPL1, GNG5, PPP2R3C, DNAJC15, VPS28, ELOB, VCF2, RP11-64K12.1, COMMD10, HAUS1, MRPS21, ROMO1, COMMD8, RNASEH2C,
NDUFAF4, VAMP5, MTERF2, TXN2, SOD1, ARL3, PARL, LDOC1, PFDN5, SEC61G, PSMB6, OCIAD1, SELENOW, SRSF3, TMEM14A, NAA20, RPS28, SARNP, MRPL54, NXT1, SEC61B, CAPZA2, HSCB, COX7B, S100A10,
TMEM242, RPL26, MRPL18, STMP1, MED30, ACTR6, DCAF12L2, NDUFAB1, CHCHD1, KGD4, TTC32, MDH1, MEA1, PDCD5, COX17, SUMO1, ATF4, MRPL14, POLR2J, PSMC1, LSM3, ZFAND1, S100A4, C14orf119, PARK7,
SNRNP27, MRPL16, RPL24P8, NDUFB10, NFU1, TPRKB, SUMO3, METTL23, SPAG16, ARMCX7P, TOMM5, ERCC1, ARPC3, SIVA1, CHMP2B, DYNLRB1, TMEM70, RP11-1035H13.3, ABT1, ATP5IF1, SLC66A3, RPL7, MYL12B, PIN4, H2AJ

Transcription factor: HMGN3 (high mobility group nucleosomal binding domain 3)
